Compounds and their targets, Probes & Drugs
Organism: Homo sapiens

DRAFLAZINE: SLC29A1 (inhibitor; biochemical pActivity 9.6; cellular pActivity 8.28)
FPMINT: SLC29A2 (cellular pActivity 5.56); SLC29A1 (cellular pActivity 4.72)
Rhodamine 123 free base: SLC29A4 (inhibitor; biochemical pActivity 5.99); ABCB1 (biochemical pActivity 6.65)
compound 30 [PMID: 22468970]: SLC2A1 (allosteric modulator; biochemical pActivity 5.7; cellular pActivity 5.32)
MMV073843: SLC2A1 (biochemical pActivity 4.93)
MMV000720: SLC2A1 (biochemical pActivity 4.93)
MMV665831: SLC2A1 (biochemical pActivity 4.96)
MMV396794: SLC2A1 (biochemical pActivity 4.99); LMGT2 (biochemical pActivity 5.17)
MMV001230: SLC2A1 (biochemical pActivity 5.0); MAPT (biochemical pActivity 4.8); LMNA (biochemical pActivity 4.45)
MMV666071: SLC2A1 (biochemical pActivity 5.01)
MMV006522: SLC2A1 (biochemical pActivity 5.09); LMGT2 (biochemical pActivity 5.17); HT1 (biochemical pActivity 5.17)
MMV006861: SLC2A1 (biochemical pActivity 5.11); HT1 (biochemical pActivity 5.17); LMGT2 (biochemical pActivity 5.17)
MMV006704: SLC2A1 (biochemical pActivity 5.15); HT1 (biochemical pActivity 5.17); LMGT2 (biochemical pActivity 5.17)
MMV001041: SLC2A1 (biochemical pActivity 5.17)
MMV020549: SLC2A1 (biochemical pActivity 5.17)
MMV007384: SLC2A1 (biochemical pActivity 5.17); HT1 (biochemical pActivity 5.17); LMGT2 (biochemical pActivity 5.17)
MMV665953: SLC2A1 (biochemical pActivity 5.17); LMGT2 (biochemical pActivity 5.17)
MMV665969: SLC2A1 (biochemical pActivity 5.17); LMGT2 (biochemical pActivity 5.17); HT1 (biochemical pActivity 5.17)
MMV396669: SLC2A1 (biochemical pActivity 5.3); HT1 (biochemical pActivity 5.31); LMGT2 (biochemical pActivity 5.17)
Imidazo [1,2-a]pyridine compound 1: SLC2A1 (cellular pActivity 4.0)
GLUT4-IN-2: SLC2A1 (cellular pActivity 4.94); SLC2A4 (cellular pActivity 5.17)
WZB-117: SLC2A1 (cellular pActivity 4.96); SLC2A4 (cellular pActivity 5.6)
STF-31: SLC2A1 (cellular pActivity 6.0); NAMPT (biochemical pActivity 7.72; cellular pActivity 7.67)
BAY-990: SLC2A3 (cellular pActivity 6.6); SLC2A1 (cellular pActivity 7.6)
GLUT inhibitor-1: SLC2A3 (cellular pActivity 6.75); SLC2A1 (cellular pActivity 6.62)
PD218783: SLC2A3 (cellular pActivity 7.19); SLC2A2 (cellular pActivity 5.46); SLC2A1 (cellular pActivity 7.57)
PD218828: SLC2A3 (cellular pActivity 8.0); SLC2A1 (cellular pActivity 9.0)
BAY-588: SLC2A4 (biochemical pActivity 6.3; cellular pActivity 6.3); SLC2A3 (biochemical pActivity 5.26; cellular pActivity 5.26); SLC2A1 (biochemical pActivity 5.92; cellular pActivity 5.93)
D927: SLC2A4 (biochemical pActivity 6.85)
D223: SLC2A4 (biochemical pActivity 7.62)
ISOBAVACHIN: SLC2A9 (biochemical pActivity 5.95; cellular pActivity 5.95); SLC22A12 (biochemical pActivity 6.62); XDH (biochemical pActivity 4.84)
US8592431, 181: SLC33A1 (biochemical pActivity 8.49)
US8592431, 185: SLC33A1 (biochemical pActivity 8.64)
US8592431, 457: SLC33A1 (biochemical pActivity 8.74)
PD218049: SLC34A1 (cellular pActivity 6.57)
PF-06869206: SLC34A1 (inhibitor; biochemical pActivity 6.46; cellular pActivity 6.12)
NaPi2b-IN-2: SLC34A2 (biochemical pActivity 7.42)
compound 15 [PMID: 35034442]: SLC34A2 (inhibitor; biochemical pActivity 7.19; cellular pActivity 7.19)
Indolepropionic acid: SLC36A1 (inhibitor)
ALPHA-METHYLTRYPTOPHAN: SLC36A2 (inhibitor); SLC6A14 (inhibitor)
